Dysgerminoma
Homo sapiens, Enrichr library DisGeNET

Set type: genes associated with a disease
Resource: https://www.disgenet.org

Genes (28):
CDH1, PTEN, QPCT, PPP1R2C, MAP3K1, AKT1, TSN, RNF139, DDX4, TSPY10, NUTM1, BRCA1, FGFR2, KIT, SOX9, PIK3CA, TLR4, TSPY4, CTNNB1, CD14, PADI4, AMHR2, CYP27B1, PRKN, YBX2,
TSPY1, IGHV1-12, TSPY3
